Organism: Xenopus tropicalis
Source: Xenbase phenotype annotations

Genes whose perturbation gives this phenotype (1):
- ctnnd1 (catenin delta 1): CRISPR PMID:32196547

Phenotype: decreased size of the branchial arch skeleton
An abnormal reduction in the size of the branchial arch skeleton.
Identifier: XPO:0103325
Synonyms: abnormally small branchial arch skeleton
